Organism: Arabidopsis thaliana
Source: Gene Ontology annotations
Aspect: molecular function
Evidence codes: IBA biological aspect of ancestor; IEA electronic annotation; IGI genetic interaction

Genes annotated directly (2):
- AT1G14560 (Mitochondrial substrate carrier family protein): enables, IGI with SGD:S000001044 PMID:23590975; IBA; IEA
- AT4G26180 (Mitochondrial substrate carrier family protein): enables, IGI with SGD:S000001044 PMID:23590975; IBA; IEA

GO term: coenzyme A transmembrane transporter activity
Enables the transfer of coenzyme A from one side of a membrane to the other. Coenzyme A, 3'-phosphoadenosine-(5')diphospho(4')pantatheine, is an acyl carrier in many acylation and acyl-transfer reactions in which the intermediate is a thiol ester.
Identifier: GO:0015228
Parent terms: is a organophosphate ester transmembrane transporter activity; is a nucleobase-containing compound transmembrane transporter activity; is a sulfur compound transmembrane transporter activity
